Organism: Homo sapiens
Source: Enrichr library Rare Diseases GeneRIF Gene Lists
Set type: genes associated with a disease
Resource: https://www.ncbi.nlm.nih.gov/gene/about-generif

Genes (57):
ACTA2, ANKRD2, ANPEP, APC, APOD, ATF1, BRAF, BTC, CD34, CD74, CD99, CDKN2A, CKAP4, CREB1, CREB3L1, CTNNB1, CXADR, DPP4, EPO, EREG, EWSR1, EZR, FAP, HBEGF, HLA-A,
HMGA2, KEAP1, KRAS, MAPK1, MCM2, MDM2, MFHAS1, MKI67, MME, MMP2, MMP9, MTOR, MUC1, NFE2L2, NOS2, PDPN, PIK3CA, PPARGC1A, PSIP1, PTEN, PTGS2, RB1, SOX10, STAT6, TERT,
TIMP1, TIMP2, TNFRSF6B, TP53, TYMP, VEGFA, WRN

Gene set: Malignant fibrous histiocytoma
